Disease: Broad foot
Species: Homo sapiens
Database: DisGeNET, all sources
UMLS: C1866241
Class: Finding

Score 0.1 to 0.3 (30):
- BBS1 (Bardet-Biedl syndrome 1)
- BMPR1B (bone morphogenetic protein receptor type 1B)
- CAV1 (caveolin 1)
- EZH2 (enhancer of zeste 2 polycomb repressive complex 2 subunit)
- GPC4 (glypican 4)
- FGD1 (FYVE, RhoGEF and PH domain containing 1)
- FGFR1 (fibroblast growth factor receptor 1)
- FOS (Fos proto-oncogene, AP-1 transcription factor subunit)
- GPC3 (glypican 3)
- PPARG (peroxisome proliferator activated receptor gamma)
- MASP1 (MBL associated serine protease 1)
- PTH1R (parathyroid hormone 1 receptor)
- EED (embryonic ectoderm development)
- AIP (AHR interacting HSP90 co-chaperone)
- AGPAT2 (1-acylglycerol-3-phosphate O-acyltransferase 2)
- SUZ12 (SUZ12 polycomb repressive complex 2 subunit)
- PHGDH (phosphoglycerate dehydrogenase)
- BSCL2 (BSCL2 lipid droplet biogenesis associated, seipin)
- PSAT1 (phosphoserine aminotransferase 1)
- DYM (dymeclin)
- NSD1 (nuclear receptor binding SET domain protein 1)
- LMBR1 (limb development membrane protein 1)
- CCDC28B (coiled-coil domain containing 28B)
- TBL1XR1 (TBL1X/Y related 1)
- GPR101 (G protein-coupled receptor 101)
- PHF6 (PHD finger protein 6)
- NLRP3 (NLR family pyrin domain containing 3)
- B3GLCT (beta 3-glucosyltransferase)
- CAVIN1 (caveolae associated protein 1)
- GDF6 (growth differentiation factor 6)
